# PMC9685809-DataSheet 2.pdf-22-AR AR

Organism: Homo sapiens
Source: Enrichr library Rummagene transcription factors
Set type: gene sets mined from supplementary tables of open-access papers
Resource: https://rummagene.com/

Genes (40):
- ABCB1 (ATP binding cassette subfamily B member 1)
- APC (APC regulator of Wnt signaling pathway)
- ATIC (5-aminoimidazole-4-carboxamide ribonucleotide formyltransferase/IMP cyclohydrolase)
- ATR (ATR checkpoint kinase)
- ATRX (ATRX chromatin remodeler)
- BAD (BCL2 associated agonist of cell death)
- CBL (Cbl proto-oncogene)
- CCNE1 (cyclin E1)
- CTNNB1 (catenin beta 1)
- CXCR4 (C-X-C motif chemokine receptor 4)
- DICER1 (dicer 1, ribonuclease III)
- DPYD (dihydropyrimidine dehydrogenase)
- EP300 (EP300 lysine acetyltransferase)
- FANCD2 (FA complementation group D2)
- FANCG (FA complementation group G)
- GNAS (GNAS complex locus)
- GRIN2A (glutamate ionotropic receptor NMDA type subunit 2A)
- KRAS (KRas proto-oncogene, GTPase)
- LRP1B (LDL receptor related protein 1B)
- MCL1 (MCL1 apoptosis regulator, BCL2 family member)
- MET (MET proto-oncogene, receptor tyrosine kinase)
- MITF (melanocyte inducing transcription factor)
- MRE11 (MRE11 double strand break repair nuclease)
- PIK3CA (phosphatidylinositol-4,5-bisphosphate 3-kinase catalytic subunit alpha)
- PKHD1 (PKHD1 ciliary IPT domain containing fibrocystin/polyductin)
- POLE (DNA polymerase epsilon, catalytic subunit)
- PPP2R1A (protein phosphatase 2 scaffold subunit Aalpha)
- PREX2 (phosphatidylinositol-3,4,5-trisphosphate dependent Rac exchange factor 2)
- PTPN13 (protein tyrosine phosphatase non-receptor type 13)
- RAC1 (Rac family small GTPase 1)
- ROS1 (ROS proto-oncogene 1, receptor tyrosine kinase)
- SMAD4 (SMAD family member 4)
- STAG2 (STAG2 cohesin complex component)
- STAT3 (signal transducer and activator of transcription 3)
- TEK (TEK receptor tyrosine kinase)
- TOP2A (DNA topoisomerase II alpha)
- TP53 (tumor protein p53)
- TP63 (tumor protein p63)
- WT1 (WT1 transcription factor)
- ZNF217 (zinc finger protein 217)

Study: PMC9685809
